Relations of Homo sapiens LPCAT3 in MSigDB transcription factor motif sets, through Pathway Commons

LPCAT3 has its expression controlled by BACH2; GCM1; HNF1A; IL10; LEF1; MEIS1; MYB; NF1; NR1H3; PCBP1; PTF1A; RXRB; SP1; TCF4; TGIF1; VDR; ZEB1.